Structure: brown fat (part 1 of 2)
Species: Mus musculus
Database: Alliance of Genome Resources curated wild-type expression
Identifier: EMAPA:19209
Parent terms: part of skin; part of adipose tissue
Aspect: anatomical structure

Genes expressed here (647):
- 2210408I21Rik: (TS28, knock-in reporter) PMID:24194600
- 4933427D14Rik: (TS28, knock-in reporter) PMID:24194600
- Abca1: (TS28, knock-in reporter) PMID:24194600
- Abcg2: (TS28, knock-in reporter) PMID:24194600
- Abhd15 (abhydrolase domain containing 15): (TS28, knock-in reporter) PMID:24194600
- Abhd5: (TS27, western) PMID:27725204
- Acaca: (TS27, RT-PCR) PMID:14668353
- Acadm: (TS28, northern) PMID:9271417; (TS28, knock-in reporter) PMID:24194600
- Acap1: (TS28, knock-in reporter) PMID:24194600
- Ace: (TS28, knock-in reporter) PMID:24194600
- Acin1 (apoptotic chromatin condensation inducer 1): (TS23, RT-PCR) PMID:32629174; (TS27, western) PMID:32629174; 2 more
- Acly: (TS24, RT-PCR) PMID:31693883; (TS23, RT-PCR) PMID:31693883; 3 more
- Acox1: (TS28, RT-PCR) PMID:31361546; (TS27, RT-PCR) PMID:31361546; 1 more
- Acsf2 (acyl-CoA synthetase family member 2): (TS28, knock-in reporter) PMID:24194600
- Acsl5 (acyl-CoA synthetase long-chain family member 5): (TS26, RT-PCR) PMID:20660060; (TS28, knock-in reporter) PMID:24194600; 2 more
- Acsm2: (TS28, knock-in reporter) PMID:24194600
- Actg1: (TS28, knock-in reporter) PMID:24194600
- Acvr1: (TS28, knock-in reporter) PMID:24194600
- Acvr1c (activin A receptor, type IC): (TS28, knock-in reporter) PMID:24194600
- Acvr2a: (TS28, knock-in reporter) PMID:24194600
- Adam11: (TS27, RNA in situ) PMID:12088751; (TS24, RNA in situ) PMID:12088751
- Adamts15: (TS28, knock-in reporter) PMID:24194600
- Adck2: (TS28, knock-in reporter) PMID:24194600
- Adcy6 (adenylate cyclase 6): (TS28, knock-in reporter) PMID:24194600
- Add1: (TS26, northern) PMID:11940593; (TS25, northern) PMID:11940593; 1 more
- Adipoq: (TS28, knock-in reporter) PMID:24194600; (TS28, RT-PCR) PMID:24876128; 1 more
- Adipor1: (TS28, knock-in reporter) PMID:24194600
- Adipor2: (TS28, knock-in reporter) PMID:24194600
- Adora1: (TS28, knock-in reporter) PMID:24194600
- Adra2a: (TS28, knock-in reporter) PMID:24194600
- Afap1l2: (TS28, knock-in reporter) PMID:24194600
- Agpat1: (TS28, knock-in reporter) PMID:24194600
- Agpat3: (TS22, RT-PCR) PMID:31693883; (TS26, RT-PCR) PMID:31693883; 3 more
- AI837181: (TS28, knock-in reporter) PMID:24194600
- Akap1: (TS24, RNA in situ) PMID:9065479
- Akap10 (A kinase anchor protein 10): (TS28, knock-in reporter) PMID:24194600
- Akt1: (TS27, western) PMID:16287854
- Akt2: (TS27, western) PMID:16287854; (TS24, RNA in situ) PMID:9620559
- Akt3: (TS27, western) PMID:16287854
- Aldh1l1: (TS28, knock-in reporter) PMID:24194600
- Aldoa: (TS28, knock-in reporter) PMID:24194600
- Alg2: (TS28, knock-in reporter) PMID:24194600
- Alkbh7: (TS28, RT-PCR) PMID:25863250
- Angptl4: (TS26, RNA in situ) PMID:10866690; (TS28, northern) PMID:10866690; 1 more
- Ankfy1: (TS28, knock-in reporter) PMID:24194600
- Antkmt: (TS28, knock-in reporter) PMID:24194600
- Aoc3: (TS25, immunohistochemistry) PMID:18729210
- Ap4e1 (adaptor-related protein complex AP-4, epsilon 1): (TS28, knock-in reporter) PMID:24194600
- Aph1a: (TS28, knock-in reporter) PMID:24194600
- Aplnr: (TS28, knock-in reporter) PMID:24194600
- Arf1: (TS28, knock-in reporter) PMID:24194600
- Arfgef2: (TS25, RNA in situ) PMID:16320251
- Arglu1: (TS28, RT-PCR) PMID:30698747
- Arhgef10: (TS28, knock-in reporter) PMID:24194600
- Arhgef12: (TS28, knock-in reporter) PMID:24194600
- Arhgef15: (TS28, knock-in reporter) PMID:24194600
- Arid3a (AT-rich interaction domain 3A): (TS28, knock-in reporter) PMID:24194600
- Arih2: (TS28, knock-in reporter) PMID:24194600
- Arl15: (TS28, western) PMID:37773757
- Arnt: (TS23, RNA in situ) PMID:9545558; (TS25, RNA in situ) PMID:12502753
- Arpc5l: (TS28, knock-in reporter) PMID:24194600
- Asb8: (TS28, knock-in reporter) PMID:24194600
- Ascc1: (TS25, RNA in situ) PMID:26924529
- Atf2 (activating transcription factor 2): (TS28, knock-in reporter) PMID:24194600
- Atf6b: (TS28, knock-in reporter) PMID:24194600
- Atg3: (TS28, knock-in reporter) PMID:24194600
- Atl2: (TS28, knock-in reporter) PMID:24194600
- Atn1: (TS28, knock-in reporter) PMID:24194600
- Atp2a2: (TS28, knock-in reporter) PMID:24194600
- Atp2b1: (TS28, knock-in reporter) PMID:24194600
- Atp5me: (TS28, RT-PCR) PMID:25863250
- Atp5mk: (TS28, knock-in reporter) PMID:24194600
- Atp5po: (TS28, knock-in reporter) PMID:24194600
- Atp6v1b2: (TS28, RT-PCR) PMID:18719589; (TS26, RT-PCR) PMID:18719589
- Atp8a1: (TS25, RNA in situ) PMID:11015572; (TS28, RNA in situ) PMID:11015572
- Axin2: (TS28, knock-in reporter) PMID:24194600
- Bacc1: (TS28, knock-in reporter) PMID:24194600
- Bach1: (TS28, knock-in reporter) PMID:24194600
- BC106175: (TS28, RT-PCR) PMID:12652657
- Bcl3: (TS28, knock-in reporter) PMID:24194600
- Bcl7b: (TS28, knock-in reporter) PMID:24194600
- Bcs1l (BCS1 homolog, ubiquinol-cytochrome c reductase complex chaperone): (TS25, immunohistochemistry) PMID:17049929; (TS26, immunohistochemistry) PMID:17049929; 3 more
- Bhlhe40: (TS28, knock-in reporter) PMID:24194600
- Bmi1: (TS28, knock-in reporter) PMID:24194600
- Borcs6: (TS28, knock-in reporter) PMID:24194600
- Brpf1 (bromodomain and PHD finger containing, 1): (TS25, knock-in reporter) PMID:24646517
- Bscl2: (TS26, RT-PCR) PMID:27185876; (TS28, RT-PCR) PMID:27185876; 2 more
- Btbd1: (TS28, knock-in reporter) PMID:24194600
- C3 (complement component 3): (TS28, knock-in reporter) PMID:24194600
- C9orf72: (TS28, knock-in reporter) PMID:24194600
- Cacnb2: (TS28, knock-in reporter) PMID:24194600
- Calhm2: (TS28, knock-in reporter) PMID:24194600
- Casc3: (TS28, knock-in reporter) PMID:24194600
- Caskin2: (TS28, knock-in reporter) PMID:24194600
- Casp3: (TS26, immunohistochemistry) PMID:33732701; (TS22, immunohistochemistry) PMID:33732701
- Ccnt2: (TS28, knock-in reporter) PMID:24194600
- Cd248: (TS28, knock-in reporter) PMID:24194600
- Cd36: (TS26, RT-PCR) PMID:33732701
- Cdan1: (TS28, knock-in reporter) PMID:24194600
- Cdc34: (TS28, knock-in reporter) PMID:24194600
- Cdca5: (TS28, knock-in reporter) PMID:24194600
- Cdk6: (TS28, knock-in reporter) PMID:24194600
- Cdk9: (TS28, knock-in reporter) PMID:24194600
- Cdkn1a: (TS28, knock-in reporter) PMID:24194600
- Cdr1os: (TS28, RT-PCR) PMID:29887379
- Cebpa: (TS25, RT-PCR) PMID:20660060; (TS25, western) PMID:11940593; 10 more
- Cebpb: (TS27, western) PMID:11940593; (TS24, western) PMID:11940593; 3 more
- Cebpd: (TS24, western) PMID:11940593; (TS27, western) PMID:11940593; 2 more
- Cep83: (TS28, knock-in reporter) PMID:24194600
- Cfap68: (TS28, knock-in reporter) PMID:24194600
- Cfd: (TS28, northern) PMID:10982846
- Ch25h: (TS28, knock-in reporter) PMID:24194600
- Chd4: (TS28, knock-in reporter) PMID:24194600
- Chic2: (TS28, knock-in reporter) PMID:24194600
- Chpt1: (TS28, knock-in reporter) PMID:24194600
- Chtf18: (TS28, knock-in reporter) PMID:24194600
- Chtop: (TS24, immunohistochemistry) PMID:19858291
- Cib2: (TS28, knock-in reporter) PMID:24194600; (TS28, knock-in reporter) PMID:28663585
- Cidea: (TS24, RT-PCR) PMID:20660060; (TS24, RT-PCR) PMID:31693883; 6 more
- Cilk1: (TS28, knock-in reporter) PMID:24194600
- Clcc1: (TS28, knock-in reporter) PMID:24194600
- Cldn12: (TS28, knock-in reporter) PMID:24194600
- Cldn13: (TS28, knock-in reporter) PMID:24194600
- Cldn18: (TS28, knock-in reporter) PMID:24194600
- Clpx: (TS28, knock-in reporter) PMID:24194600
- Cnbp: (TS28, knock-in reporter) PMID:24194600
- Cnppd1: (TS28, knock-in reporter) PMID:24194600
- Cntf: (TS28, knock-in reporter) PMID:24194600
- Col6a1: (TS27, immunohistochemistry) PMID:8853993
- Comt: (TS28, knock-in reporter) PMID:24194600
- Cops6 (COP9 signalosome subunit 6): (TS28, RT-PCR) PMID:25863250
- Cops7a: (TS28, knock-in reporter) PMID:24194600
- Coq2: (TS28, knock-in reporter) PMID:24194600
- Cox15: (TS28, knock-in reporter) PMID:24194600
- Cox4i1: (TS25, western) PMID:11940593; (TS26, northern) PMID:9559644; 6 more
- Cox5b: (TS28, RT-PCR) PMID:18719589
- Cox7a1 (cytochrome c oxidase subunit 7A1): (TS28, RT-PCR) PMID:18719589; (TS26, RT-PCR) PMID:33732701; 1 more
- Cox8b: (TS26, RT-PCR) PMID:18719589; (TS26, RT-PCR) PMID:33732701; 4 more
- Cpt1a: (TS27, RT-PCR) PMID:31361546; (TS26, RT-PCR) PMID:31361546; 2 more
- Cpt1b: (TS28, western) PMID:27080622
- Cpt1c (carnitine palmitoyltransferase 1c): (TS28, western) PMID:27080622
- Cracd: (TS27, RNA in situ) PMID:31234534
- Crhr2: (TS28, RT-PCR) PMID:15514029
- Cript (cysteine-rich PDZ-binding protein): (TS28, knock-in reporter) PMID:24194600
- Cs: (TS25, RT-PCR) PMID:31693883; (TS22, RT-PCR) PMID:31693883; 3 more
- Ctdsp1: (TS28, knock-in reporter) PMID:24194600
- Ctsk: (TS28, RT-PCR) PMID:12652657
- Cul4a: (TS28, knock-in reporter) PMID:24194600
- Cul5: (TS28, knock-in reporter) PMID:24194600
- Cxcl12: (TS28, knock-in reporter) PMID:24194600
- Cyb5d1: (TS28, knock-in reporter) PMID:24194600
- Cyp2u1: (TS28, knock-in reporter) PMID:24194600
- Cyren: (TS28, knock-in reporter) PMID:24194600
- Dbr1 (debranching RNA lariats 1): (TS28, knock-in reporter) PMID:24194600
- Dcaf10: (TS28, knock-in reporter) PMID:24194600
- Dctn2: (TS28, knock-in reporter) PMID:24194600
- Ddit3: (TS28, knock-in reporter) PMID:24194600
- Dgat1: (TS23, RT-PCR) PMID:31693883; (TS22, RT-PCR) PMID:31693883; 3 more
- Dgat2: (TS24, RT-PCR) PMID:31693883; (TS26, RT-PCR) PMID:31693883; 4 more
- Dglucy: (TS28, RT-PCR) PMID:28266638; (TS28, western) PMID:28266638
- Dhx29: (TS28, knock-in reporter) PMID:24194600
- Dhx30 (DExH-box helicase 30): (TS28, knock-in reporter) PMID:24194600
- Dio2 (deiodinase, iodothyronine, type II): (TS23, RT-PCR) PMID:31693883; (TS26, RT-PCR) PMID:33732701; 5 more
- Dio3: (TS25, RT-PCR) PMID:20660060; (TS26, RT-PCR) PMID:20660060; 1 more
- Dlk1: (TS26, RT-PCR) PMID:20660060; (TS24, RNA in situ) PMID:30888503; 3 more
- Dll4: (TS28, RT-PCR) PMID:10837024
- Dmap1 (DNA methyltransferase 1-associated protein 1): (TS28, knock-in reporter) PMID:24194600
- Dnaja1: (TS28, knock-in reporter) PMID:24194600
- Dnajb12: (TS28, knock-in reporter) PMID:24194600
- Dnajc14: (TS28, knock-in reporter) PMID:24194600
- Dnajc16: (TS28, knock-in reporter) PMID:24194600
- Dnajc9: (TS28, knock-in reporter) PMID:24194600
- Dnm2: (TS28, knock-in reporter) PMID:24194600
- Dpm3: (TS28, knock-in reporter) PMID:24194600
- Dram1: (TS28, knock-in reporter) PMID:24194600
- E2f1: (TS24, RNA in situ) PMID:8788032; (TS26, RNA in situ) PMID:8788032; 2 more
- Ebf2: (TS26, RT-PCR) PMID:33732701; (TS22, immunohistochemistry) PMID:33732701
- Eef1akmt2: (TS28, knock-in reporter) PMID:24194600
- Ehd2 (EH-domain containing 2): (TS28, immunohistochemistry) PMID:31600286
- Ehhadh: (TS28, RT-PCR) PMID:31361546; (TS27, RT-PCR) PMID:31361546; 1 more
- Eif2b4: (TS28, knock-in reporter) PMID:24194600
- Elavl1: (TS28, knock-in reporter) PMID:24194600
- Elob: (TS28, RT-PCR) PMID:25863250
- Elof1: (TS28, knock-in reporter) PMID:24194600
- Elovl3: (TS25, RT-PCR) PMID:20660060; (TS26, RT-PCR) PMID:18719589; 3 more
- Elovl6: (TS26, RT-PCR) PMID:33732701
- Emc6: (TS28, knock-in reporter) PMID:24194600
- Emc8: (TS28, knock-in reporter) PMID:24194600
- Emg1: (TS23, RNA in situ) PMID:20858271
- Endog: (TS28, RT-PCR) PMID:25863250
- Epas1: (TS23, RNA in situ) PMID:9545558; (TS28, knock-in reporter) PMID:24194600
- Epb41: (TS28, knock-in reporter) PMID:24194600
- Erf: (TS28, knock-in reporter) PMID:24194600
- Ermp1: (TS28, knock-in reporter) PMID:24194600
- Ern1: (TS23, RT-PCR) PMID:32629174; (TS27, RT-PCR) PMID:32629174
- Esrra: (TS28, knock-in reporter) PMID:24194600; (TS24, RNA in situ) PMID:9271417; 5 more
- Evi2b: (TS28, knock-in reporter) PMID:24194600
- Exosc8: (TS28, knock-in reporter) PMID:24194600
- F13a1: (TS28, knock-in reporter) PMID:24194600
- F2rl1 (F2R like trypsin receptor 1): (TS28, RT-PCR) PMID:20152175
- Fabp4: (TS28, northern) PMID:12588883; (TS23, RNA in situ) PMID:31693883; 6 more
- Fam20a: (TS28, knock-in reporter) PMID:24194600
- Fam20c: (TS28, knock-in reporter) PMID:24194600
- Fam53b: (TS28, knock-in reporter) PMID:24194600
- Fasn: (TS27, western) PMID:33888555; (TS26, RT-PCR) PMID:31693883; 6 more
- Fbp2 (fructose bisphosphatase 2): (TS28, knock-in reporter) PMID:24194600
- Fbxo11 (F-box protein 11): (TS28, knock-in reporter) PMID:24194600
- Fbxo30: (TS28, knock-in reporter) PMID:24194600
- Fdxacb1: (TS28, knock-in reporter) PMID:24194600
- Ffar4: (TS26, RT-PCR) PMID:31361546; (TS27, western) PMID:31361546; 3 more
- Fgf21: (TS28, RT-PCR) PMID:31361546; (TS27, RT-PCR) PMID:31361546; 1 more
- Fgfbp1: (TS24, immunohistochemistry) PMID:11819092
- Fh1: (TS26, RT-PCR) PMID:31693883; (TS24, RT-PCR) PMID:31693883; 3 more
- Fibin: (TS28, RT-PCR) PMID:21615908
- Fitm2: (TS28, knock-in reporter) PMID:24194600
- Fjx1: (TS28, knock-in reporter) PMID:24194600
- Flii: (TS28, knock-in reporter) PMID:24194600
- Fmr1: (TS27, RT-PCR) PMID:27535496
- Fndc3b: (TS28, knock-in reporter) PMID:24194600
- Fnta: (TS28, knock-in reporter) PMID:24194600
- Fosb: (TS28, knock-in reporter) PMID:24194600
- Foxo1: (TS28, northern) PMID:10880363; (TS26, knock-in reporter) PMID:21397048; 2 more
- Foxo3: (TS28, northern) PMID:10880363; (TS28, knock-in reporter) PMID:24194600
- Foxo4: (TS28, northern) PMID:10880363
- Fscn1: (TS28, knock-in reporter) PMID:24194600
- Fth1: (TS28, knock-in reporter) PMID:24194600
- Fto (FTO alpha-ketoglutarate dependent dioxygenase): (TS28, RT-PCR) PMID:18256137
- Furin: (TS28, knock-in reporter) PMID:24194600
- Fxn (frataxin): (TS24, RNA in situ) PMID:9241270; (TS26, RNA in situ) PMID:9241270
- Fzd2: (TS28, knock-in reporter) PMID:24194600
- Fzd4: (TS28, knock-in reporter) PMID:24194600
- Gaa (glucosidase, alpha, acid): (TS25, RT-PCR) PMID:31693883; (TS24, RT-PCR) PMID:31693883; 3 more
- Gabarapl1 (GABA type A receptor associated protein like 1): (TS25, RT-PCR) PMID:31693883; (TS22, RT-PCR) PMID:31693883; 4 more
- Gabarapl2 (GABA type A receptor associated protein like 2): (TS26, RT-PCR) PMID:31693883; (TS22, RT-PCR) PMID:31693883; 3 more
- Gabpa (GA repeat binding protein, alpha): (TS25, northern) PMID:11940593; (TS27, northern) PMID:11940593; 1 more
- Gabpb1: (TS25, northern) PMID:11940593; (TS27, northern) PMID:11940593; 1 more
- Gad2: (TS28, knock-in reporter) PMID:24194600
- Gba1: (TS26, RNA in situ) PMID:11749048
- Gclc: (TS24, immunohistochemistry) PMID:11933164; (TS26, immunohistochemistry) PMID:11933164; 1 more
- Gclm: (TS24, RNA in situ) PMID:11933164
- Gfod1: (TS28, knock-in reporter) PMID:24194600
- Ghitm (growth hormone inducible transmembrane protein): (TS28, northern) PMID:16412389
- Ghr: (TS28, knock-in reporter) PMID:24194600
- Ghrh: (TS28, knock-in reporter) PMID:24194600
- Ginm1: (TS28, knock-in reporter) PMID:24194600
- Gjc1: (TS28, knock-in reporter) PMID:24194600
- Gk: (TS27, RT-PCR) PMID:15845384
- Glis1: (TS28, RT-PCR) PMID:12042312
- Gngt2: (TS28, RT-PCR) PMID:25863250
- Golga7: (TS28, knock-in reporter) PMID:24194600
- Gpat4: (TS28, northern) PMID:16449762
- Gpr20: (TS28, knock-in reporter) PMID:24194600
- Gprc5b: (TS28, knock-in reporter) PMID:24194600
- Gpx1: (TS28, knock-in reporter) PMID:24194600
- Gpx3 (glutathione peroxidase 3): (TS28, RNA in situ) PMID:9508085; (TS28, knock-in reporter) PMID:24194600; 4 more
- Gtf2ird1 (general transcription factor II I repeat domain-containing 1): (TS27, knock-in reporter) PMID:17239664; (TS25, knock-in reporter) PMID:17239664; 2 more
- Gyg1: (TS24, RT-PCR) PMID:31693883; (TS28, knock-in reporter) PMID:24194600; 4 more
- Gys1: (TS24, RT-PCR) PMID:31693883; (TS22, RT-PCR) PMID:31693883; 3 more
- H2aj: (TS28, RT-PCR) PMID:25863250
- Hacl1: (TS28, knock-in reporter) PMID:24194600
- Hdac10: (TS28, northern) PMID:11677242
- Hddc3: (TS28, knock-in reporter) PMID:24194600
- Heg1: (TS28, knock-in reporter) PMID:24194600
- Hemgn: (TS28, knock-in reporter) PMID:24194600
- Hephl1: (TS25, immunohistochemistry) PMID:20685892
- Herpud2: (TS28, knock-in reporter) PMID:24194600
- Heyl: (TS28, knock-in reporter) PMID:24194600
- Hibadh: (TS28, knock-in reporter) PMID:24194600
- Hif1an: (TS28, western) PMID:20399150
- Higd2a: (TS28, knock-in reporter) PMID:24194600
- Hint2: (TS28, RT-PCR) PMID:25863250
- Hmbs: (TS28, knock-in reporter) PMID:24194600
- Hmox1 (heme oxygenase 1): (TS26, immunohistochemistry) PMID:37480265
- Hoxa5: (TS24, immunohistochemistry) PMID:33732701; (TS26, RT-PCR) PMID:33732701; 1 more
- Hsf1: (TS28, knock-in reporter) PMID:24194600
- Hspb1: (TS28, knock-in reporter) PMID:24194600
- Idh1: (TS27, RT-PCR) PMID:32035087; (TS28, western) PMID:32035087; 4 more
- Ifng: (TS28, knock-in reporter) PMID:24194600
- Igf1: (TS26, RT-PCR) PMID:33732701
- Ikzf5: (TS28, knock-in reporter) PMID:24194600
- Il33: (TS28, knock-in reporter) PMID:24194600
- Il6ra: (TS28, knock-in reporter) PMID:24194600
- Il6st: (TS28, knock-in reporter) PMID:24194600
- Ilk: (TS28, knock-in reporter) PMID:24194600
- Inf2: (TS28, knock-in reporter) PMID:24194600
- Insl5 (insulin-like 5): (TS28, RT-PCR) PMID:27069866
- Insr: (TS23, RT-PCR) PMID:32629174; (TS27, RT-PCR) PMID:32629174; 1 more
- Ipo8: (TS28, knock-in reporter) PMID:24194600
- Ippk: (TS28, knock-in reporter) PMID:24194600
- Isca1: (TS28, knock-in reporter) PMID:24194600
- Itpk1: (TS26, knock-in reporter) PMID:19482943
- Itpr1: (TS24, RNA in situ) PMID:9986730
- Iws1: (TS28, immunohistochemistry) PMID:30208029
- Jup: (TS28, knock-in reporter) PMID:24194600
- Kcna1: (TS28, knock-in reporter) PMID:24194600
- Kcnb1 (potassium voltage gated channel, Shab-related subfamily, member 1): (TS28, knock-in reporter) PMID:24194600
- Kdr: (TS24, RNA in situ) PMID:20439428
- Kif1b: (TS28, knock-in reporter) PMID:24194600
- Kif21a: (TS28, knock-in reporter) PMID:24194600
- Klf14: (TS28, knock-in reporter) PMID:24194600
- Klf9: (TS28, knock-in reporter) PMID:24194600
- Klhdc7a: (TS28, knock-in reporter) PMID:24194600
- Lama4: (TS28, knock-in reporter) PMID:24194600
- Lamtor1: (TS28, knock-in reporter) PMID:24194600
- Ldah: (TS28, knock-in reporter) PMID:24194600
- Lep: (TS28, northern) PMID:10982846; (TS28, knock-in reporter) PMID:24194600
- Lepr: (TS26, RNA in situ) PMID:10711499
- Lgi4: (TS28, knock-in reporter) PMID:24194600
- Lipe: (TS28, knock-in reporter) PMID:24194600; (TS27, western) PMID:27185876; 4 more
- Lpar6: (TS28, knock-in reporter) PMID:24194600
- Lpin1 (lipin 1): (TS27, RT-PCR) PMID:27535496
- Lpl: (TS28, RT-PCR) PMID:31361546; (TS26, RT-PCR) PMID:31361546; 5 more
